# oligopeptide transport

Organism: Rattus norvegicus
Source: Gene Ontology annotations
Aspect: biological process
Evidence codes: IDA direct assay; IEA electronic annotation; ISO sequence orthology

The directed movement of oligopeptides into, out of or within a cell, or between cells, by means of some agent such as a transporter or pore. Oligopeptides are molecules that contain a small number (2 to 20) of amino-acid residues connected by peptide linkages.

Genes annotated directly (6):
- Cdh17 (cadherin 17): acts upstream of or within, ISO
- Slc15a1 (solute carrier family 15 member 1): acts upstream of or within, ISO | involved in, IEA
- Slc15a2 (solute carrier family 15 member 2): acts upstream of or within, ISO | involved in, IEA
- Slc15a3 (solute carrier family 15 member 3): involved in, IEA
- Slc15a4 (solute carrier family 15 member 4): involved in, IEA
- Slco1b2 (solute carrier organic anion transporter family member 1B2): involved in, IDA PMID:11677211

Further genes annotated to more specific terms (15):
- Abcb9 (ATP binding cassette subfamily B member 9)
- Abcc1 (ATP binding cassette subfamily C member 1)
- Abcc2 (ATP binding cassette subfamily C member 2)
- Abcc4 (ATP binding cassette subfamily C member 4)
- Abcc5 (ATP binding cassette subfamily C member 5)
- Abcg2 (ATP binding cassette subfamily G member 2)
- Gja1 (gap junction protein, alpha 1)
- Mfsd1 (major facilitator superfamily domain containing 1)
- Mgst1 (microsomal glutathione S-transferase 1)
- Nherf1 (NHERF family PDZ scaffold protein 1)
- Slc13a3 (solute carrier family 13 member 3)
- Slc22a8 (solute carrier family 22 member 8)
- Slc25a39 (solute carrier family 25, member 39)
- Slc25a40 (solute carrier family 25, member 40)
- Slc7a11 (solute carrier family 7 member 11)

Identifier: GO:0006857
Parent terms: is a peptide transport; is a nitrogen compound transport
Child terms with annotated genes: oligopeptide transmembrane transport (15); dipeptide transport (6); tripeptide transport (15)
